Organism: Homo sapiens
Source: Harmonizome dataset Reactome Pathways
Set type: pathway
Association: protein-pathway associations from curated pathways
Measurement: association by literature curation

Genes (25):
GNG3 GABBR2 GNGT1 KCNJ5 KCNJ6 KCNJ4 GNGT2 KCNJ15 GNG5 KCNJ16 KCNJ9 KCNJ3 GNG8 GNB1 GNG7 GNG4 KCNJ2 GNB3 GABBR1 KCNJ10 KCNJ12 GNG2 GNB2 GNG10 GNG12

Gene list: Activation of G protein gated Potassium channels
Link: http://www.reactome.org/PathwayBrowser/#/R-HSA-1296041
